dry eye syndrome
Danio rerio, Alliance of Genome Resources disease annotations

A lacrimal apparatus disease that is characterized by persistent irritation or burning of the coreneal surface.

Identifier: DOID:10140
Synonyms: dry eye disease; dry eye syndromes; tear film insufficiency
Parent terms: is a lacrimal apparatus disease
Child terms with annotated genes: Sjogren's syndrome (91); keratoconjunctivitis sicca (6)
Evidence codes: IEA electronic annotation

Associated genes (25):
- anxa1a (annexin A1a): marker via orthology, IEA based on ANXA1 (Hsa)
- anxa1b (annexin A1b): marker via orthology, IEA based on ANXA1 (Hsa)
- anxa1c (annexin A1c): marker via orthology, IEA based on ANXA1 (Hsa)
- anxa1d (annexin A1d): marker via orthology, IEA based on ANXA1 (Hsa)
- c3a.1 (complement C3a, tandem duplicate 1): marker via orthology, IEA based on C3 (Hsa)
- c3a.2 (complement C3a, tandem duplicate 2): marker via orthology, IEA based on C3 (Hsa)
- c3a.3 (complement C3a, tandem duplicate 3): marker via orthology, IEA based on C3 (Hsa)
- c3a.4 (complement C3a, tandem duplicate 4): marker via orthology, IEA based on C3 (Hsa)
- c3a.6 (complement C3a, tandem duplicate 6): marker via orthology, IEA based on C3 (Hsa)
- c3b.1 (complement C3b, tandem duplicate 1): marker via orthology, IEA based on C3 (Hsa)
- c3b.2 (complement C3b, tandem duplicate 2): marker via orthology, IEA based on C3 (Hsa)
- ccl35.1 (chemokine (C-C motif) ligand 35, duplicate 1): marker via orthology, IEA based on CCL4 (Hsa)
- ccl35.2 (chemokine (C-C motif) ligand 35, duplicate 2): marker via orthology, IEA based on CCL4 (Hsa)
- ccr11.1 (chemokine (C-C motif) receptor 11.1): marker via orthology, IEA based on CCR5 (Hsa)
- ccr2 (C-C motif chemokine receptor 2): marker via orthology, IEA based on CCR5 (Hsa)
- il10 (interleukin 10): marker via orthology, IEA based on IL10 (Hsa)
- il1b (interleukin 1, beta): implicated via orthology, IEA based on IL1B (Hsa)
- il1fma (interleukin-1 family member A): marker via orthology, IEA based on IL1RN (Hsa)
- il6 (interleukin 6 (interferon, beta 2)): implicated via orthology, IEA based on IL6 (Hsa)
- muc5d (mucin 5d): marker via orthology, IEA based on MUC5AC (Hsa)
- pltp (phospholipid transfer protein): implicated via orthology, IEA based on Pltp (Mmu)
- si:dkey-97m3.1 (si:dkey-97m3.1): implicated via orthology, IEA based on Far2 (Mmu)
- sod1 (superoxide dismutase 1, soluble): implicated via orthology, IEA based on Sod1 (Mmu)
- tlr2 (toll-like receptor 2): marker via orthology, IEA based on TLR2 (Hsa)
- tlr4ba (toll-like receptor 4b, duplicate a): marker via orthology, IEA based on TLR4 (Hsa)

Further genes annotated to more specific terms (86):
- aire (autoimmune regulator)
- apcs (amyloid P component, serum)
- apoea (apolipoprotein Ea)
- apoeb (apolipoprotein Eb)
- bdnf (brain derived neurotrophic factor)
- ca2 (carbonic anhydrase 2)
- cahz (carbonic anhydrase)
- cast (calpastatin)
- ccr7 (C-C motif chemokine receptor 7)
- cd28 (CD28 molecule)
- cd40lg (CD40 ligand)
- crp3 (C-reactive protein 3)
- crp4 (C-reactive protein 4)
- crp5 (c-reactive protein, pentraxin-related 5)
- crp6 (C-reactive protein 6)
- crp7 (C-reactive protein 7)
- cyp19a1a (cytochrome P450 family 19 subfamily A member 1a)
- cyp19a1b (cytochrome P450 family 19 subfamily A member 1b)
- cyp1a (cytochrome P450, family 1, subfamily A)
- e2f1 (E2F transcription factor 1)
- eslec (eosinophil lineage-specific marker)
- fas (Fas cell surface death receptor)
- gdnfa (glial cell derived neurotrophic factor a)
- gdnfb (glial cell derived neurotrophic factor b)
- hmox1a (heme oxygenase 1a)
- hnrnph1 (heterogeneous nuclear ribonucleoprotein H1)
- hnrnph1l (heterogeneous nuclear ribonucleoprotein H1, like)
- icam3 (intercellular adhesion molecule 3)
- id3 (inhibitor of DNA binding 3)
- ifng1 (interferon gamma 1)
- ifng1r (interferon gamma related)
- il13 (interleukin 13)
- il23r (interleukin 23 receptor)
- il4 (interleukin 4)
- lectin (lectin)
- lta (lymphotoxin alpha (TNF superfamily, member 1))
- maml1 (mastermind-like transcriptional coactivator 1)
- map3k14a (mitogen-activated protein kinase kinase kinase 14a)
- mhc2d8.45b1 (major histocompatibility complex class II d8.45b1)
- mhc2daa (major histocompatibility complex class II DAA gene)
- mhc2dab (major histocompatibility complex class II DAB gene)
- mhc2dbb (major histocompatibility complex class II DBB gene)
- mhc2dcb (major histocompatibility complex class II DCB gene)
- mhc2dga (major histocompatibility complex class II DGA gene)
- mhc2dgb (major histocompatibility complex class II DGB gene)
- mmp30 (matrix metallopeptidase 30)
- mmp9 (matrix metallopeptidase 9)
- nefla (neurofilament light chain a)
- neflb (neurofilament light chain b)
- nfkbiaa (nuclear factor of kappa light polypeptide gene enhancer in B-cells inhibitor, alpha a)
- nfkbiab (nuclear factor of kappa light polypeptide gene enhancer in B-cells inhibitor, alpha b)
- pon1 (paraoxonase 1)
- ptpn22 (protein tyrosine phosphatase non-receptor type 22)
- rorc (RAR-related orphan receptor C)
- rorca (RAR-related orphan receptor C a)
- rorcb (RAR-related orphan receptor C b)
- satb1a (SATB homeobox 1a)
- satb1b (SATB homeobox 1b)
- sele (selectin E)
- selp (selectin P)
- si:busm1-194e12.8 (si:busm1-194e12.8)
- si:ch211-125e6.11 (si:ch211-125e6.11)
- si:ch211-125e6.14 (si:ch211-125e6.14)
- si:ch211-125e6.5 (si:ch211-125e6.5)
- si:dkey-241l7.2 (si:dkey-241l7.2)
- si:dkey-241l7.3 (si:dkey-241l7.3)
- si:dkey-241l7.4 (si:dkey-241l7.4)
- si:dkey-241l7.5 (si:dkey-241l7.5)
- si:dkey-241l7.6 (si:dkey-241l7.6)
- st14a (ST14 transmembrane serine protease matriptase a)
- st14b (ST14 transmembrane serine protease matriptase b)
- stat4 (signal transducer and activator of transcription 4)
- tgfb1a (transforming growth factor, beta 1a)
- tgfb1b (transforming growth factor, beta 1b)
- thbs1a (thrombospondin 1a)
- thbs1b (thrombospondin 1b)
- tnfa (tumor necrosis factor a (TNF superfamily, member 2))
- tnfb (tumor necrosis factor b (TNF superfamily, member 2))
- tnfsf13b (TNF superfamily member 13b)
- traf3ip2a (TRAF3 interacting protein 2a)
- traf3ip2b (TRAF3 interacting protein 2b)
- txlna (taxilin alpha)
- vim (vimentin)
- viml (vimentin like)
- zgc:123107 (zgc:123107)
- zgc:172053 (zgc:172053)
